PCSK9 (Homo sapiens): relations recorded in curated interaction databases

PCSK9 interacts with ADAM18 (BioGRID) [PMID 33961781]; ADAMTS4 (BioGRID) [PMID 33961781]; AGK (BioGRID) [PMID 23085658]; ALPP (BioGRID) [PMID 33961781]; ANXA2 (IntAct) [PMID 18799458]; ARMC6 (IntAct/BioGRID) [PMID 26496610]; BACE1 (BioGRID) [PMID 18660751]; BIRC2 (BioGRID) [PMID 23085658]; C1QB (BioGRID) [PMID 33961781]; C1orf54 (BioGRID) [PMID 33961781]; CA6 (BioGRID) [PMID 33961781]; CBLN4 (BioGRID) [PMID 33961781]; CDIPT (BioGRID) [PMID 23085658]; CLEC4C (BioGRID) [PMID 33961781]; CLGN (BioGRID) [PMID 23085658]; CRIPTO (BioGRID) [PMID 33961781]; CRISP2 (BioGRID) [PMID 33961781]; DNAJA1 (BioGRID) [PMID 23085658]; DNAJA2 (BioGRID) [PMID 23085658]; DNAJA3 (BioGRID) [PMID 23085658]; DNAJB11 (BioGRID) [PMID 23085658]; DNAJC10 (BioGRID) [PMID 23085658]; DNASE1L1 (BioGRID) [PMID 33961781]; DPEP2 (BioGRID) [PMID 33961781]; EDN3 (BioGRID) [PMID 33961781].
PCSK9 interacts with ELSPBP1 (BioGRID) [PMID 33961781]; EPHA7 (BioGRID) [PMID 33961781]; FAM20C (IntAct/BioGRID) [PMID 26091039, 32149426]; FCGR3B (BioGRID) [PMID 33961781]; FCN3 (BioGRID) [PMID 33961781]; FIBIN (BioGRID) [PMID 33961781]; FSTL4 (BioGRID) [PMID 33961781]; GGH (BioGRID) [PMID 33961781]; HSPB1 (BioGRID) [PMID 23085658]; IDS (BioGRID) [PMID 33961781]; IGLL5 (BioGRID) [PMID 33961781]; IL12RB1 (BioGRID) [PMID 33961781]; IL5RA (BioGRID) [PMID 33961781]; INHBE (BioGRID) [PMID 33961781]; ISLR (BioGRID) [PMID 33961781]; KLK2 (BioGRID) [PMID 33961781]; LDLR (IntAct/DIP/BioGRID/HPRD) [PMID 17435765, 18250299, 18753623, 22081141, 23085658, 25613181]; LY86 (BioGRID) [PMID 33961781]; LYPD4 (BioGRID) [PMID 33961781]; LYZL1 (BioGRID) [PMID 33961781]; MMP2 (IntAct) [PMID 25613181]; MSTN (BioGRID) [PMID 33961781]; NCR3 (BioGRID) [PMID 33961781]; NXF1 (BioGRID) [PMID 22658674]; NXPH3 (BioGRID) [PMID 33961781].
PCSK9 interacts with PDGFRA (BioGRID) [PMID 33961781]; PDIA4 (BioGRID) [PMID 23085658]; PGRMC1 (BioGRID) [PMID 23085658]; PI15 (BioGRID) [PMID 33961781]; PRG2 (BioGRID) [PMID 33961781]; PRG3 (BioGRID) [PMID 33961781]; PSCA (BioGRID) [PMID 33961781]; PTCH1 (BioGRID) [PMID 33961781]; RCN1 (BioGRID) [PMID 23085658]; RHOT1 (BioGRID) [PMID 23085658]; RPL28 (BioGRID) [PMID 23085658]; SDF2L1 (BioGRID) [PMID 33961781]; SEC11C (BioGRID) [PMID 33961781]; SLC25A1 (BioGRID) [PMID 23085658]; SLC25A10 (BioGRID) [PMID 23085658]; SLC25A12 (BioGRID) [PMID 23085658]; STUB1 (BioGRID) [PMID 23085658]; TAFAZZIN (BioGRID) [PMID 33961781]; TCTN1 (BioGRID) [PMID 33961781]; TGOLN2 (BioGRID) [PMID 35696571]; TMEM87A (BioGRID) [PMID 33961781]; TRAF2 (BioGRID) [PMID 23085658]; TRGV3 (BioGRID) [PMID 33961781]; TRIM25 (BioGRID) [PMID 29117863]; TUBB6 (BioGRID) [PMID 23085658].
PCSK9 interacts with UGGT1 (BioGRID) [PMID 23085658].
PCSK9 is in a complex with ANXA2 (IntAct) [PMID 14681455, 18799458, 22848640, 24808179].